Organism: Homo sapiens
Source: Enrichr library DisGeNET
Set type: genes associated with a disease
Resource: https://www.disgenet.org

Genes (41):
- RASA1 (RAS p21 protein activator 1)
- MLH3 (mutL homolog 3)
- F3 (coagulation factor III, tissue factor)
- FOS (Fos proto-oncogene, AP-1 transcription factor subunit)
- TEK (TEK receptor tyrosine kinase)
- PRKCA (protein kinase C alpha)
- MTOR (mechanistic target of rapamycin kinase)
- PRDX2 (peroxiredoxin 2)
- UBASH3B (ubiquitin associated and SH3 domain containing B)
- VHL (von Hippel-Lindau tumor suppressor)
- TAT (tyrosine aminotransferase)
- RPS6 (ribosomal protein S6)
- VEGFC (vascular endothelial growth factor C)
- ATRX (ATRX chromatin remodeler)
- PROX1 (prospero homeobox 1)
- DLL4 (delta like canonical Notch ligand 4)
- PRRX2 (paired related homeobox 2)
- CXCL8 (C-X-C motif chemokine ligand 8)
- NDP (norrin cystine knot growth factor NDP)
- ANXA6 (annexin A6)
- FLT4 (fms related receptor tyrosine kinase 4)
- ACKR2 (atypical chemokine receptor 2)
- IFNG (interferon gamma)
- ACKR3 (atypical chemokine receptor 3)
- PPARG (peroxisome proliferator activated receptor gamma)
- CDH5 (cadherin 5)
- VEGFA (vascular endothelial growth factor A)
- FOSB (FosB proto-oncogene, AP-1 transcription factor subunit)
- CXCR4 (C-X-C motif chemokine receptor 4)
- PROM1 (prominin 1)
- IDH1 (isocitrate dehydrogenase (NADP(+)) 1)
- WT1 (WT1 transcription factor)
- NOTCH1 (notch receptor 1)
- HIF1A (hypoxia inducible factor 1 subunit alpha)
- MYC (MYC proto-oncogene, bHLH transcription factor)
- MIR520G (microRNA 520g)
- FLT1 (fms related receptor tyrosine kinase 1)
- PPARA (peroxisome proliferator activated receptor alpha)
- TIMP1 (TIMP metallopeptidase inhibitor 1)
- WWTR1 (WW domain containing transcription regulator 1)
- TSC1 (TSC complex subunit 1)

Set: Vascular Neoplasms
